FBXO9
Homo sapiens, miEAA, miRTarBase mature

microRNAs (22):
hsa-miR-603, hsa-miR-4753-3p, hsa-miR-8485, hsa-miR-130b-5p, hsa-miR-329-3p, hsa-miR-192-3p, hsa-miR-362-3p, hsa-miR-587, hsa-miR-5189-3p, hsa-miR-6769b-3p, hsa-miR-3183, hsa-miR-6800-3p, hsa-miR-4789-5p, hsa-miR-4753-5p, hsa-miR-1283, hsa-miR-5011-5p, hsa-miR-4723-3p, hsa-miR-1277-5p, hsa-miR-6768-3p, hsa-miR-190a-3p, hsa-miR-4729, hsa-miR-3941
